# peptidoglycan transmembrane transporter activity

Organism: Xenopus laevis
Source: Gene Ontology annotations
Aspect: molecular function
Evidence codes: ISS sequence or structural similarity

Enables the transfer of peptidoglycans, a class of glycoconjugates found in bacterial cell walls, from one side of a membrane to the other.

Genes annotated directly (1):
- slc15a4.L (solute carrier family 15 member 4 L homeolog): enables, ISS

Identifier: GO:0015647
Synonyms: murein transporter activity
Parent terms: is a macromolecule transmembrane transporter activity; is a carbohydrate derivative transmembrane transporter activity
